Organism: Caenorhabditis elegans
Source: Alliance of Genome Resources disease annotations
Evidence codes: IEA electronic annotation

Associated genes (1):
- zfh-2 (Zinc Finger and Homeobox;Zinc finger homeobox protein 4;Zinc finger protein): implicated via orthology, IEA based on ZFHX3 (Hsa), zfh2 (Dme)

Disease: spinocerebellar ataxia 4
An autosomal dominant cerebellar ataxia that is characterized by progressive ataxia, dysarthria and peripheral neuropathy that has material basis in heterozygous trinucleotide repeat expansion (GGCn) in the ZFHX3 gene on chromosome 16q22.
Identifier: DOID:0050957
Synonyms: SCA4; spinocerebellar ataxia, autosomal dominant, with sensory axonal neuropathy; spinocerebellar ataxia type 4
Parent terms: is a autosomal dominant cerebellar ataxia
